Organism: Arabidopsis thaliana
Source: Gene Ontology annotations
Aspect: cellular component
Evidence codes: IBA biological aspect of ancestor; IDA direct assay; IEA electronic annotation; IPI physical interaction; TAS traceable author statement

Genes annotated directly (7):
- AT1G48550 (Vacuolar protein sorting-associated protein 26): part of, IPI with VPS35A PMID:29495075
- MAG1 (Calcineurin-like metallo-phosphoesterase superfamily protein): part of, IDA PMID:16582012; IEA; IBA
- SNX1 (sorting nexin 1): part of, IDA PMID:16582012
- SNX2a (sorting nexin 2A): part of, TAS PMID:16582012; IEA
- SNX2b (sorting nexin 2B): part of, TAS PMID:16582012; IEA
- VPS26A (vacuolar protein sorting 26A): part of, IDA PMID:16582012
- VPS35C (VPS35 homolog C): part of, IDA PMID:16582012; IBA

Genes annotated directly: part of, IBA (5):
AT2G19240, AT4G29950, VPS35A, VPS35B, AT5G57210

Further genes annotated to more specific terms (1):
- VPS26B (vacuolar protein sorting 26B)

GO term: retromer complex
A conserved hetero-pentameric membrane-associated complex involved in retrograde transport from endosomes to the Golgi apparatus. The budding yeast retromer comprises Vps35p, Vps29p, Vps26p, Vps5p, and Vps17p. The mammalian complex shows slight variation in composition compared to yeast, and comprises SNX1 or SNX2, SNX5 or SNX6, VPS26A or VPS26B, VPS29, and VPS35.
Identifier: GO:0030904
Parent terms: is a membrane protein complex; part of endomembrane system
Child terms with annotated genes: retromer, tubulation complex (1); retromer, cargo-selective complex (5)
